DACTOLISIB
Homo sapiens, DGIdb

Targets (45):
- ACVR1 (activin A receptor type 1): DTC
- ALK (ALK receptor tyrosine kinase): DTC
- APC (APC regulator of Wnt signaling pathway): JAX-CKB
- AR (androgen receptor): CIViC
- ARID1A (AT-rich interaction domain 1A): JAX-CKB
- ATR (ATR checkpoint kinase): inhibitor; GuideToPharmacology
- AURKB (aurora kinase B): DTC
- BRAF (B-Raf proto-oncogene, serine/threonine kinase): JAX-CKB
- CDK7 (cyclin dependent kinase 7): DTC
- CHEK1 (checkpoint kinase 1): DTC
- CLK4 (CDC like kinase 4): DTC
- CRTC1 (CREB regulated transcription coactivator 1): inhibitor; ClearityFoundationClinicalTrial
- CRTC2 (CREB regulated transcription coactivator 2): inhibitor; ClearityFoundationClinicalTrial
- CSF1R (colony stimulating factor 1 receptor): DTC
- FGFR3 (fibroblast growth factor receptor 3): JAX-CKB
- HRAS (HRas proto-oncogene, GTPase): JAX-CKB
- JAK2 (Janus kinase 2): JAX-CKB
- KRAS (KRas proto-oncogene, GTPase): CIViC
- LIMK1 (LIM domain kinase 1): DTC
- LRRK2 (leucine rich repeat kinase 2): DTC
- LTK (leukocyte receptor tyrosine kinase): DTC
- MAP4K2 (mitogen-activated protein kinase kinase kinase kinase 2): DTC
- MAP4K5 (mitogen-activated protein kinase kinase kinase kinase 5): DTC
- MET (MET proto-oncogene, receptor tyrosine kinase): DTC
- MTOR (mechanistic target of rapamycin kinase): inhibitor; CancerCommons, ChEMBL, DTC, GuideToPharmacology, MyCancerGenome, MyCancerGenomeClinicalTrial, TTD
- NEK2 (NIMA related kinase 2): DTC
- NFE2L2 (NFE2 like bZIP transcription factor 2): DTC
- NRAS (NRAS proto-oncogene, GTPase): CIViC
- PIK3C2A (phosphatidylinositol-4-phosphate 3-kinase catalytic subunit type 2 alpha): inhibitor; MyCancerGenome
- PIK3C2B (phosphatidylinositol-4-phosphate 3-kinase catalytic subunit type 2 beta): inhibitor; MyCancerGenome
- PIK3C2G (phosphatidylinositol-4-phosphate 3-kinase catalytic subunit type 2 gamma): inhibitor; MyCancerGenome
- PIK3C3 (phosphatidylinositol 3-kinase catalytic subunit type 3): inhibitor; MyCancerGenome
- PIK3CA (phosphatidylinositol-4,5-bisphosphate 3-kinase catalytic subunit alpha): inhibitor; CIViC, CancerCommons, ChEMBL, ClearityFoundationBiomarkers, ClearityFoundationClinicalTrial, GuideToPharmacology, JAX-CKB, MyCancerGenome, MyCancerGenomeClinicalTrial, TALC
- PIK3CB (phosphatidylinositol-4,5-bisphosphate 3-kinase catalytic subunit beta): inhibitor; ChEMBL, ClearityFoundationClinicalTrial, MyCancerGenome, MyCancerGenomeClinicalTrial
- PIK3CD (phosphatidylinositol-4,5-bisphosphate 3-kinase catalytic subunit delta): inhibitor; ChEMBL, ClearityFoundationClinicalTrial, GuideToPharmacology, MyCancerGenome, MyCancerGenomeClinicalTrial
- PIK3CG (phosphatidylinositol-4,5-bisphosphate 3-kinase catalytic subunit gamma): inhibitor; ChEMBL, ClearityFoundationClinicalTrial, GuideToPharmacology, MyCancerGenome, MyCancerGenomeClinicalTrial, TTD
- PIK3R1 (phosphoinositide-3-kinase regulatory subunit 1): inhibitor; ChEMBL, ClearityFoundationBiomarkers, MyCancerGenome, MyCancerGenomeClinicalTrial
- PIK3R2 (phosphoinositide-3-kinase regulatory subunit 2): inhibitor; ChEMBL, MyCancerGenome, MyCancerGenomeClinicalTrial
- PIK3R3 (phosphoinositide-3-kinase regulatory subunit 3): inhibitor; ChEMBL, MyCancerGenome, MyCancerGenomeClinicalTrial
- PIK3R4 (phosphoinositide-3-kinase regulatory subunit 4): inhibitor; MyCancerGenome, MyCancerGenomeClinicalTrial
- PIK3R5 (phosphoinositide-3-kinase regulatory subunit 5): inhibitor; ChEMBL, MyCancerGenome, MyCancerGenomeClinicalTrial
- PIK3R6 (phosphoinositide-3-kinase regulatory subunit 6): inhibitor; MyCancerGenome, MyCancerGenomeClinicalTrial
- PTEN (phosphatase and tensin homolog): ClearityFoundationBiomarkers, JAX-CKB
- RICTOR (RPTOR independent companion of MTOR complex 2): inhibitor; TALC
- RPTOR (regulatory associated protein of MTOR complex 1): inhibitor; TALC
